# cysteine-type endopeptidase activity

Organism: Homo sapiens
Source: Harmonizome dataset GO Molecular Function Annotations
Set type: molecular function
Association: gene-molecular function associations from curated gene annotations
Measurement: association by literature curation

Catalysis of the hydrolysis of internal, alpha-peptide bonds in a polypeptide chain by a mechanism in which the sulfhydryl group of a cysteine residue at the active center acts as a nucleophile. (Gene Ontology, GO_0004197)

Genes (113):
ADGB, ATG4A, ATG4B, ATG4C, ATG4D, BLMH, CAPN1, CAPN10, CAPN11, CAPN12, CAPN13, CAPN14, CAPN15, CAPN2, CAPN3, CAPN5, CAPN6, CAPN7, CAPN8, CAPN9, CAPNS1, CAPNS2, CASP1, CASP10, CASP12,
CASP14, CASP2, CASP3, CASP4, CASP5, CASP6, CASP7, CASP8, CASP9, CFLAR, CLC, CTSB, CTSF, CTSH, CTSK, CTSL, CTSO, CTSS, CTSV, GCA, LGMN, MALT1, PDCD6, PDIA3, PEF1,
PIGK, RCE1, SFRP1, SRI, TINAG, UCHL1, USP1, USP10, USP11, USP12, USP13, USP14, USP15, USP16, USP17L10, USP17L11, USP17L12, USP17L13, USP17L17, USP17L18, USP17L19, USP17L2, USP17L20, USP17L21, USP17L22,
USP17L5, USP18, USP19, USP2, USP20, USP21, USP22, USP24, USP25, USP26, USP28, USP29, USP3, USP30, USP31, USP32, USP33, USP34, USP35, USP36, USP37, USP38, USP4, USP40, USP42,
USP43, USP44, USP45, USP47, USP48, USP49, USP5, USP51, USP6, USP7, USP8, USP9X, USP9Y

Link: http://amigo.geneontology.org/amigo/term/GO:0004197
